Tricuspid Valve Insufficiency
Homo sapiens, Enrichr library DisGeNET

Set type: genes associated with a disease
Resource: https://www.disgenet.org

Genes (16):
- DVL3 (dishevelled segment polarity protein 3)
- FLNA (filamin A)
- DLL4 (delta like canonical Notch ligand 4)
- PTPN11 (protein tyrosine phosphatase non-receptor type 11)
- SRSF2 (serine and arginine rich splicing factor 2)
- CASP9 (caspase 9)
- CASP8 (caspase 8)
- NDE1 (nudE neurodevelopment protein 1)
- MYH11 (myosin heavy chain 11)
- TRV-AAC1-4 (tRNA-Val (anticodon AAC) 1-4)
- PLD1 (phospholipase D1)
- ATP6V1E1 (ATPase H+ transporting V1 subunit E1)
- FBN1 (fibrillin 1)
- EPO (erythropoietin)
- CHST3 (carbohydrate sulfotransferase 3)
- TNFRSF1A (TNF receptor superfamily member 1A)
